negative regulation of DNA repair
Mus musculus, Gene Ontology annotations

Any process that stops, prevents, or reduces the frequency, rate or extent of DNA repair.

Identifier: GO:0045738
Synonyms: down regulation of DNA repair; down-regulation of DNA repair; downregulation of DNA repair
Parent terms: is a regulation of DNA repair; is a negative regulation of response to stimulus; is a negative regulation of DNA metabolic process
Regulates: negatively regulates DNA repair
Child terms with annotated genes: negative regulation of double-strand break repair (41)
Aspect: biological process
Evidence codes: IDA direct assay; IEA electronic annotation; ISO sequence orthology

Genes annotated directly (2):
- Cgas (cyclic GMP-AMP synthase): involved in, IDA PMID:35210392
- Rps3 (ribosomal protein S3): involved in, IEA; ISO

Further genes annotated to more specific terms (40):
- Abl1 (Abl proto-oncogene 1, non-receptor tyrosine kinase)
- Atm (ataxia telangiectasia mutated)
- Aunip (aurora kinase A and ninein interacting protein)
- C1qbp (complement component 1, q subcomponent binding protein)
- Csnk2a1 (casein kinase 2, alpha 1 polypeptide)
- Cyren (cell cycle regulator of NHEJ)
- Ercc6 (excision repair cross-complementing rodent repair deficiency, complementation group 6)
- Fancb (Fanconi anemia, complementation group B)
- Fbh1 (F-box DNA helicase 1)
- Fignl1 (fidgetin-like 1)
- Firrm (FIGNL1 interacting regulator of recombination and mitosis)
- Gfi1 (growth factor independent 1 transcription repressor)
- Helb (helicase (DNA) B)
- Hmga2 (high mobility group AT-hook 2)
- Hsf1 (heat shock factor 1)
- Kat5 (K(lysine) acetyltransferase 5)
- Klhl15 (kelch-like 15)
- Kmt5a (lysine methyltransferase 5A)
- Mad2l2 (MAD2 mitotic arrest deficient-like 2)
- Mre11a (MRE11A homolog A, double strand break repair nuclease)
- Nudt16l1 (nudix hydrolase 16 like 1)
- Ogg1 (8-oxoguanine DNA-glycosylase 1)
- Otub1 (OTU domain, ubiquitin aldehyde binding 1)
- Parpbp (PARP1 binding protein)
- Pias4 (protein inhibitor of activated STAT 4)
- Plk1 (polo like kinase 1)
- Polq (polymerase (DNA directed), theta)
- Prmt1 (protein arginine N-methyltransferase 1)
- Radx (RPA1 related single stranded DNA binding protein, X-linked)
- Recql5 (RecQ protein-like 5)
- Rif1 (replication timing regulatory factor 1)
- Rnf169 (ring finger protein 169)
- Senp3 (SUMO/sentrin specific peptidase 3)
- Shld1 (shieldin complex subunit 1)
- Shld2 (shieldin complex subunit 2)
- Shld3 (shieldin complex subunit 3)
- Smchd1 (SMC hinge domain containing 1)
- Trp53bp1 (transformation related protein 53 binding protein 1)
- Twist1 (twist basic helix-loop-helix transcription factor 1)
- Ubqln4 (ubiquilin 4)
